Salvia officinalis: curated Gene Ontology annotations
Source: UniProt-GOA
Evidence codes: IDA direct assay

(+)-camphor biosynthetic process (biological process, GO:0046211)
- O81192 ((+)-bornyl diphosphate synthase, chloroplastic): involved in, IDA PMID:9614092
- BDH2 ((+)-borneol dehydrogenase 2): involved in, IDA PMID:31927319
- BDH1 ((+)-borneol dehydrogenase 1): involved in, IDA PMID:31927319

(+)-borneol dehydrogenase activity (molecular function, GO:0047500)
- BDH2: enables, IDA PMID:31927319
- BDH1: enables, IDA PMID:31927319

camphene synthase activity (molecular function, GO:0102703)
- O81192: enables, IDA PMID:9614092

geranyl-diphosphate cyclase activity (molecular function, GO:0047926)
- O81192: enables, IDA PMID:9614092

magnesium ion binding (molecular function, GO:0000287)
- O81192: enables, IDA PMID:12432096

protein homodimerization activity (molecular function, GO:0042803)
- O81192: enables, IDA PMID:9614092
